Organism: Homo sapiens
Source: Harmonizome dataset HMDB Metabolites of Enzymes
Set type: metabolite
Association: protein-metabolite associations by manual literature curation
Measurement: association by literature curation

Genes (34):
LIPC, CPT1B, PNPLA3, MTTP, CETP, MOGAT1, MGLL, MOGAT2, PNLIPRP2, LIPE, APOA5, CPT2, DGAT2, LPL, CPT1A, LIPG, APOC3, CD36, PLB1, APOA4, LIPF, APOE, MOGAT3, CES1, LIPA,
PNLIPRP1, APOB, SLC27A1, CEL, P4HB, DGAT1, PNPLA4, PNLIP, APOA1

Gene set: TG(20:3n6/20:5(5Z,8Z,11Z,14Z,17Z)/22:6(4Z,7Z,10Z,13Z,16Z,19Z))
Link: http://www.hmdb.ca/metabolites/HMDB53975
